Organism: Homo sapiens
Source: DisGeNET, all sources
Class: Congenital Abnormality

Score below 0.1, mostly text-mined (6):
- FOXC1 (forkhead box C1)
- L1CAM (L1 cell adhesion molecule)
- WNT5A (Wnt family member 5A)
- IFT27 (intraflagellar transport 27)
- IFT25 (intraflagellar transport 25)
- FAT4 (FAT atypical cadherin 4)

Disease: Double kidney (disorder)
UMLS: C0266304
